edema
Rattus norvegicus, Rat Genome Database, Mammalian Phenotype annotations

an accumulation of an excessive amount of watery fluid in cells or intercellular tissues

Identifier: MP:0001785
Synonyms: oedema
Parent terms: is a abnormal fluid regulation
Child terms with annotated genes: cerebral edema (1); subcutaneous edema (1)

Genes whose perturbation gives this phenotype (1):
- Golgb1 (golgin B1): PMID:21851869

Further genes annotated to more specific terms (2):
Hvcn1, Trpa1
